MP:0001930 abnormal meiosis
Mus musculus, Enrichr library MGI Mammalian Phenotype 2017

Set type: genes associated with a phenotype

Genes (12):
Syce3, Psmc3ip, Hormad1, Meiob, Ccnb1ip1, Lmna, Mei4, Prdm9, Cdk2, Rad21l, Spo11, C11ORF80
